# monoatomic ion transmembrane transport

Organism: Xenopus tropicalis
Source: Gene Ontology annotations
Aspect: biological process
Further genes annotated only to more specific terms: 405
Evidence codes: IBA biological aspect of ancestor; IEA electronic annotation; ISS sequence or structural similarity

A process in which a monoatomic ion is transported across a membrane. Monatomic ions (also called simple ions) are ions consisting of exactly one atom.

Genes annotated directly (1):
- tmem120a (transmembrane protein 120A): acts upstream of or within, ISS

Genes annotated directly: acts upstream of or within, IEA (30):
- glra2 (glycine receptor alpha 2)
- gabra6 (gamma-aminobutyric acid (GABA) A receptor, alpha 6)
- gabrd (gamma-aminobutyric acid (GABA) A receptor, delta)
- LOC116410948 (gamma-aminobutyric acid receptor subunit rho-1-like)
- gabrb2 (gamma-aminobutyric acid type A receptor beta2 subunit)
- chrna1.2 (cholinergic receptor, nicotinic, alpha 1 (muscle), gene 2)
- gabrr3 (gamma-aminobutyric acid (GABA) A receptor, rho 3 (gene/pseudogene))
- gabrg2 (gamma-aminobutyric acid (GABA) A receptor, gamma 2)
- chrna2 (cholinergic receptor, nicotinic alpha 2)
- gabrr1 (gamma-aminobutyric acid (GABA) A receptor, rho 1)
- gabrg3 (gamma-aminobutyric acid (GABA) A receptor, gamma 3)
- gabra5 (gamma-aminobutyric acid (GABA) A receptor, alpha 5)
- LOC100496398 (gamma-aminobutyric acid type A receptor subunit theta)
- gabra2 (gamma-aminobutyric acid (GABA) A receptor, alpha 2)
- gabrp (gamma-aminobutyric acid (GABA) A receptor, pi)
- atp6v1f (ATPase, H+ transporting, lysosomal 14kDa, V1 subunit F)
- XB5799637 (provisional ortholog of gamma-aminobutyric acid type A receptor subunit pi)
- glrb (glycine receptor beta)
- chrna3l (cholinergic receptor, nicotinic alpha 3 like)
- gabra1 (gamma-aminobutyric acid (GABA) A receptor, alpha 1)
- gabra3 (gamma-aminobutyric acid (GABA) A receptor, alpha 3)
- cftr (cystic fibrosis transmembrane conductance regulator)
- htr3ala (5-hydroxytryptamine receptor 3A-like a)
- gabrb3 (gamma-aminobutyric acid (GABA) A receptor, beta 3)
- gabrb1 (gamma-aminobutyric acid (GABA) A receptor, beta 1)
- glra3 (glycine receptor alpha 3)
- LOC100486148 (gamma-aminobutyric acid receptor subunit rho-2)
- glra1 (glycine receptor alpha 1)
- LOC101735178 (gamma-aminobutyric acid receptor subunit rho-1)
- htr3alb (5-hydroxytryptamine receptor 3A-like b)

Genes annotated directly: acts upstream of or within, IEA | involved in, IBA (18):
chrna4, chrna9, LOC100487782, chrna5, chrne, chrna1, LOC101731452, chrnb4, chrnb1, chrnd, chrna10, htr3a, chrna7, chrnb3, htr3b, chrnb2, chrna6, chrng

Genes annotated directly: involved in, IBA (4):
LOC100494266, LOC101732933, LOC116410385, trpa1

Identifier: GO:0034220
Synonyms: ion membrane transport; transmembrane ion transport
Parent terms: is a monoatomic ion transport; is a transmembrane transport
Child terms with annotated genes: monoatomic cation transmembrane transport (379); monoatomic anion transmembrane transport (54)
